MAPK Signaling Pathway WP510
Saccharomyces cerevisiae, YeastEnrichr library WikiPathways 2018

Set type: genes taking part in a curated pathway

Genes (46):
MID2, TEC1, GLO1, MFA1, FAR1, SWI4, SLN1, STE5, MSG5, STE4, STE3, GPA1, MCM1, PKC1, YPD1, KSS1, PBS2, CDC24, GSC2, SSK2, RAS2, SLT2, HOG1, BCK1, CDC42,
MKK1, STE7, MLP1, RLM1, STE11, RHO1, MF(ALPHA)1, STE2, STE18, STE12, SLG1, FKS1, SSK1, BEM1, MSN2, DIG1, SHO1, CTT1, FUS1, BNI1, STE20
